# CSRNP1 (cysteine and serine rich nuclear protein 1)

Organism: Homo sapiens
Source: ChEA3 tissue library, retina
Content: genes co-expressed with the factor in samples of this tissue

Co-expressed genes (300):
SPSB1, MAP2K3, SLC35C1, KIAA2013, SDF4, B3GNT2, DDOST, BCAR1, P4HB, CTSZ, SERTAD1, HEXB, TMED9, RPN1, PDLIM4, MAGT1, PPIB, AP5B1, PPIC, EPS8L2, EXT2, CHPF2, DNAJB11, TMBIM1, CHPF,
DAPK3, ABHD17A, CIB1, LRP10, SLC52A2, SLC12A4, PHLDB3, PDIA3, SERTAD3, ATP6V0E1, RER1, SLC10A3, SLC35A2, PLOD1, LMAN2, BBC3, ZMPSTE24, PLOD3, FOSL2, GLB1, GBA1, RBM38, PIGT, CTSL, PLA2G15,
ANXA11, ITPRIP, SURF4, STX4, BAK1, SLC38A10, AGPAT2, YIPF2, CHRNB1, RGS3, CD164, SPTLC1, EDEM2, MAN2B1, MYL12A, C1GALT1C1, SHB, TXNDC5, COMT, GLIS2, HLA-A, TNFRSF10B, MYDGF, DNASE2, HLA-C,
KCTD5, FAM174C, VAMP3, LAMB2, HSPB1, B4GALT7, FZD6, DNASE1L1, TMED1, TRIP6, GCSAM, KCTD11, GIPC1, SYPL1, TMEM102, SPATA2L, B2M, PPP6R1, DAP, PGAP6, C14orf119, BORCS8-MEF2B, SGMS2, HOMER3, ELL,
SERPINH1, MAFK, AP5Z1, SYNGR2, DUSP7, ANXA5, DYNLT4, TMEM165, KIF1C, PRKCSH, GNB2, VKORC1, SLC25A39, CERS2, MAPKAPK3, SPR, RAB32, NMB, LAYN, LSM10, UNC93B1, MAN2B2, ARSA, HBEGF, RHOB,
POFUT2, GPC1, TRADD, CDC42EP1, NFE2L1, ODAM, SLC38A12, GPX8, ZNF579, NUCB1, MRPS12, CRTAP, PDIA6, GAK, APRT, SYDE1, MANF, TM9SF1, VCP, CD81, LATS2, COMMD5, ELF4, F11R, CD99,
IL11, SIRT6, C3orf52, PRDX4, XKR8, POR, PAM, KRT8P12, TMED2, RELA, TMCO4, NUDT18, SLC33A2, SPINT1, TMUB1, MAP3K11, CALR, PTPN1, NECTIN2, PXDC1, SEC13, ZNF185, SDF2L1, FUCA2, UROD,
MAPKAPK2, SDSL, PLK3, ZNF668, RPN2, GRN, ADRB2, GNA11, CD63, PLS3, MAP1S, NCLN, FKBP10, DNM2, WNT9A, PIEZO1, SCARF2, SLC9A1, CHST14, HLA-B, SWI5, RNPEPL1, SSR4, MGAT4B, SIL1,
RAB34, LCAT, EZR, SCAMP2, ZNF408, INPPL1, SLC39A7, RRP12, LRPAP1, PELO, SIGMAR1, AKT1S1, COL18A1, JOSD2, HSP90B1, THAP4, EMD, RHOD, KDELR2, SLC39A1, CERCAM, SEC61A1, MAN1B1, NME4, HLA-E,
FUCA1, SNAP23, UNC45A, BCAM, NEU1, MBOAT7, MOGS, SHKBP1, P3H1, SIX5, GALNT10, GFUS, SLC3A2, CHMP2B, HSF1, NAT1, ALG2, SCPEP1, PHLDA3, IDUA, C11orf24, TSPAN4, CRYZ, MCU, TMEM115,
CHMP4C, CHMP1B, NACC2, ASPHD1, CD320, DHX37, CEBPB, RBM24, MPG, MYL12B, B4GALT1, GDE1, CAPN1, EFEMP2, TOR1A, RPLP1, TICAM1, AGRN, PTGER4, MSX2, TLCD3A, RPS6KA4, CCDC102A, MSRB1, MRPL17,
TRABD, TNFRSF1A, LRRC8E, TMEM121, EHD1, SSH3, SLC75A1, CYB5R3, RITA1, PIGQ, ARFGAP1, CYP2U1, ADAM15, INF2, FAM234A, VPS37B, LTBR, MRPL49, COA4, FAAP20, HYAL2, TP53I13, PRKD2, NRBF2, LAMP1
